Organism: Xenopus tropicalis
Source: Gene Ontology annotations
Aspect: molecular function
Evidence codes: IBA biological aspect of ancestor; IEA electronic annotation; ISS sequence or structural similarity

Genes annotated directly (3):
- cars2 (cysteinyl-tRNA synthetase 2, mitochondrial): enables, IEA; IBA
- alb (albumin): enables, IEA
- cars1 (cysteinyl-tRNA synthetase 1): enables, IEA; ISS; IBA

GO term: cysteine-tRNA ligase activity
Catalysis of the reaction: ATP + L-cysteine + tRNA(Cys) = AMP + diphosphate + L-cysteinyl-tRNA(Cys).
Identifier: GO:0004817
Synonyms: cysteinyl-tRNA synthetase activity
Parent terms: is a aminoacyl-tRNA ligase activity
